Organism: Caenorhabditis elegans
Source: WormEnrichr library Anatomic Associations WormBase 2018
Set type: genes associated with an anatomical structure

Genes (23):
- ref-1 (Regulator of fusion ref-1)
- sem-2 (Transcription factor sem-2)
- ceh-51 (Homeobox protein ceh-51)
- nhr-2 (Nuclear hormone receptor family member nhr-2)
- hlh-28 (BHLH domain-containing protein)
- sdz-33 (F-box associated domain-containing protein sdz-33)
- sdz-31 (SKN-1 Dependent Zygotic transcript)
- sdz-36 (SKN-1 Dependent Zygotic transcript)
- mrg-1 (Mortality factor related protein 1)
- tbx-35 (T-box transcription factor tbx-35)
- sdz-1 (Skn-1 dependent zygotic transcript 1 protein)
- mes-3 (Polycomb protein mes-3)
- sdz-4 (F-box domain-containing protein)
- hlh-25 (Helix-loop-helix protein 25)
- med-1 (GATA-type domain-containing protein)
- nit-1 (CN hydrolase domain-containing protein)
- scc-1 (Sister chromatid cohesion protein 1)
- hlh-29 (BHLH domain-containing protein)
- sun-1 (Sun domain-containing protein 1)
- hlh-27 (BHLH domain-containing protein)
- sdz-38 (C2H2-type domain-containing protein)
- plp-1 (Transcriptional activator plp-1)
- inx-3 (Innexin-3)

Set: MSa(WBbt:0006086)
